Organism: Mus musculus
Source: MSigDB 2026.2.Mm, GO molecular function

Members (21):
- Aunip (aurora kinase A and ninein interacting protein)
- Dmc1 (DNA meiotic recombinase 1)
- Ercc6 (excision repair cross-complementing rodent repair deficiency, complementation group 6)
- Mlh1 (mutL homolog 1)
- Mlh3 (mutL homolog 3)
- Msh2 (mutS homolog 2)
- Msh3 (mutS homolog 3)
- Msh4 (mutS homolog 4)
- Msh5 (mutS homolog 5)
- Msh6 (mutS homolog 6)
- Pms1 (PMS1 homolog 1, mismatch repair system component)
- Pms2 (PMS1 homolog2, mismatch repair system component)
- Rad23b (RAD23 homolog B, nucleotide excision repair protein)
- Rad51 (RAD51 recombinase)
- Rad51b (RAD51 paralog B)
- Rad51c (RAD51 paralog C)
- Rad51d (RAD51 paralog D)
- Sirt6 (sirtuin 6)
- Xpc (xeroderma pigmentosum, complementation group C)
- Xrcc2 (X-ray repair complementing 2)
- Xrcc3 (X-ray repair complementing 3)

Gene set: GOMF_DNA_DAMAGE_SENSOR_ACTIVITY
DNA damage sensor activity
Exact source: GO:0140612
